Set: HCC1806 BREAST
Species: Homo sapiens
Database: Enrichr library Cancer Cell Line Encyclopedia
Set type: genes highly expressed in a cancer cell line relative to other lines
Resource: https://portals.broadinstitute.org/ccle/home

Genes (120):
- MGC2752
- LOC100507263
- CCNB3 (cyclin B3)
- ERVFRD-1 (endogenous retrovirus group FRD member 1, envelope)
- RASGEF1A (RasGEF domain family member 1A)
- TPRXL (tetrapeptide repeat homeobox like (pseudogene))
- CLCA2 (chloride channel accessory 2)
- ZNF8 (zinc finger protein 8)
- A1BG-AS1 (A1BG antisense RNA 1)
- RYR1 (ryanodine receptor 1)
- PLEKHF1 (pleckstrin homology and FYVE domain containing 1)
- COX6B2 (cytochrome c oxidase subunit 6B2)
- TMPRSS11E (transmembrane serine protease 11E)
- IL20RB (interleukin 20 receptor subunit beta)
- VIT (vitrin)
- UPK1B (uroplakin 1B)
- TMEM52B (transmembrane protein 52B)
- CHMP2A (charged multivesicular body protein 2A)
- CLXN (calaxin)
- ZNF473CR (ZNF473 cis regulating lncRNA)
- ADHFE1 (alcohol dehydrogenase iron containing 1)
- LOC100507575
- TNRC18 (trinucleotide repeat containing 18)
- KRT13 (keratin 13)
- OLR1 (oxidized low density lipoprotein receptor 1)
- ZFP57 (ZFP57 zinc finger protein)
- COX7B2 (cytochrome c oxidase subunit 7B2)
- TRIM28 (tripartite motif containing 28)
- CDH10 (cadherin 10)
- TRIM17 (tripartite motif containing 17)
- S1PR5 (sphingosine-1-phosphate receptor 5)
- ZNF446 (zinc finger protein 446)
- KANK3 (KN motif and ankyrin repeat domains 3)
- LOC285084
- DRC12 (dynein regulatory complex subunit 12 homolog)
- SYT5 (synaptotagmin 5)
- FAM181B (family with sequence similarity 181 member B)
- LOC100128840
- DUOXA1 (dual oxidase maturation factor 1)
- FMO3 (flavin containing dimethylaniline monoxygenase 3)
- CCDC8 (coiled-coil domain containing 8 subunit of 3M complex)
- ZSCAN22 (zinc finger and SCAN domain containing 22)
- ADGRE1 (adhesion G protein-coupled receptor E1)
- LVRN (laeverin)
- IDO1 (indoleamine 2,3-dioxygenase 1)
- CLDN8 (claudin 8)
- LOC100506561
- PLCD1 (phospholipase C delta 1)
- NTN5 (netrin 5)
- LOC100506929 (uncharacterized LOC100506929)
- KRT4 (keratin 4)
- PRKRA (protein activator of interferon induced protein kinase EIF2AK2)
- MAB21L3 (mab-21 like 3)
- FSIP1 (fibrous sheath interacting protein 1)
- LOC100272228
- SPMIP8 (sperm microtubule inner protein 8)
- PTH2R (parathyroid hormone 2 receptor)
- PLEKHH2 (pleckstrin homology, MyTH4 and FERM domain containing H2)
- SLC48A1 (solute carrier family 48 member 1)
- WNT10A (Wnt family member 10A)
- PHF2P1 (PHD finger protein 2 pseudogene 1)
- PAPLN (papilin, proteoglycan like sulfated glycoprotein)
- DDX53 (DEAD-box helicase 53)
- PLD2 (phospholipase D2)
- MZF1 (myeloid zinc finger 1)
- BAIAP3 (BAI1 associated protein 3)
- MSLN (mesothelin)
- MDS2 (myelodysplastic syndrome 2 translocation associated)
- KRT14 (keratin 14)
- GRIN3B (glutamate ionotropic receptor NMDA type subunit 3B)
- HCG27 (HLA complex group 27)
- NKX2-3 (NK2 homeobox 3)
- DPPA2 (developmental pluripotency associated 2)
- SPMIP5 (sperm microtubule inner protein 5)
- NAA11 (N-alpha-acetyltransferase 11, NatA catalytic subunit)
- PER1 (period circadian regulator 1)
- PKD1L1 (polycystin 1 like 1, transient receptor potential channel interacting)
- DUOX2 (dual oxidase 2)
- FBXO3 (F-box protein 3)
- CLCA4 (chloride channel accessory 4)
- GPRIN2 (G protein regulated inducer of neurite outgrowth 2)
- MIR205 (microRNA 205)
- ALOX12 (arachidonate 12-lipoxygenase, 12S type)
- CCN6 (cellular communication network factor 6)
- SYCP2L (synaptonemal complex protein 2 like)
- CWC22 (CWC22 spliceosome associated protein)
- ZNF584 (zinc finger protein 584)
- PADI3 (peptidyl arginine deiminase 3)
- DNAH2 (dynein axonemal heavy chain 2)
- CRELD1 (CRELD disulfide isomerase 1)
- TRDN (triadin)
- FTHL17 (ferritin heavy chain like 17)
- FMO2 (flavin containing dimethylaniline monoxygenase 2)
- AGAP11 (ArfGAP with GTPase domain, ankyrin repeat and PH domain 11)
- PANX3 (pannexin 3)
- MAGEC2 (MAGE family member C2)
- PANX2 (pannexin 2)
- POP4 (POP4 ribonuclease P/MRP subunit)
- LOC100616668
- BCO2 (beta-carotene oxygenase 2)
- KRT5 (keratin 5)
- GARIN5A (golgi associated RAB2 interactor 5A)
- SOX15 (SRY-box transcription factor 15)
- CEP112 (centrosomal protein 112)
- XDH (xanthine dehydrogenase)
- CNTROB (centrobin, centriole duplication and spindle assembly protein)
- TP63 (tumor protein p63)
- DVL3 (dishevelled segment polarity protein 3)
- DUOX1 (dual oxidase 1)
- ZNF324 (zinc finger protein 324)
- ZNF488 (zinc finger protein 488)
- RPL3L (ribosomal protein L3 like)
- CNTNAP4 (contactin associated protein family member 4)
- STRN (striatin)
- CDH18 (cadherin 18)
- CALML5 (calmodulin like 5)
- MED19 (mediator complex subunit 19)
- COX4I2 (cytochrome c oxidase subunit 4I2)
- SOSTDC1 (sclerostin domain containing 1)
- ZNF418 (zinc finger protein 418)
